Organism: Homo sapiens
Source: ChEA3 tissue library, prostate
Content: genes co-expressed with the factor in samples of this tissue

Co-expressed genes (299):
TGIF1, TNFAIP3, NFE2L2, PNRC1, GADD45B, NCOA7, SAT1, PELI1, NAMPT, BHLHE40, ATF3, KLF4, TIPARP, PDE4B, ETS2, NFKBIA, ZSWIM6, RCAN1, BIRC3, KLF6, BACE2, NFKBIZ, IL7, HIVEP2, ELF1,
ITPKC, FRMD4B, WTAP, BACH1, CYLD, MTUS1, ADAMTS9, EMP1, NR4A3, EGR1, RNF144B, SNX9, BCL6, LPAR6, LGALS3, KLF10, CSRNP1, ANKRD36C, LHFPL2, TPM4, ETV6, LMO7, KLF3, CEBPD, C3orf52,
IL6ST, SOCS3, CCL2, IFNGR1, LURAP1L, IRF1, HIVEP1, PPP1R15A, SYNJ2, GAREM1, B3GNT5, RARRES1, TAB2, SIAH1, PITPNC1, SH3BP4, BACH2, FOSL2, CEMIP2, FHL2, SOCS2, GPCPD1, ZFP36, STAT5A, IFNGR2,
RDH10, ARAP2, CLIC6, DUSP1, BCL3, CFB, TMEM165, NIPBL, USP53, ZNF655, MYO5B, VMP1, FOXO1, PLAUR, CEACAM1, FBXO32, ZBTB21, ARRDC3, PRDM1, PSTPIP2, ATXN7, PLAGL1, PMAIP1, SOD2, KDM7A,
RASSF9, STOM, WEE1, CREB5, GRAMD2B, DST, MAP3K8, ARHGAP26, SGMS2, NFKB1, SLC26A4, RAP1B, SWAP70, CLCF1, SPART, JUNB, CD83, SESTD1, SMAD3, SQOR, DDX3Y, CFTR, RGCC, VWA5A, N4BP1,
UGCG, CASP4, CCDC68, ANXA1, RUNX1, NR4A2, SGK1, CTC-287O8.1, KDSR, SFMBT2, PTGS2, NXPE2, TRAF1, PIGA, IRF2, ZC3H12C, TCP11L2, PALLD, BTG2, TMOD1, TM4SF1, MORC3, MMP7, NDEL1, PLSCR1,
SELE, IL6, LRRC4, ZNF292, SERTAD2, OFD1, YPEL5, CRYAB, CD44, KLF5, ATP8B1, VNN1, KRT12, CHD2, AC016549.1, ACVR1, TACSTD2, PHLDB2, RHOQ, ELK3, EOGT, RPS2P44, GLIS3, SLK, ARHGAP21,
SERPINB4, KPNA7, KLF9, LYST, LYN, ADAD1P2, NEURL3, MAML2, PGM2L1, SLMAP, CXCL2, TRIB1, CCSER2, ARID5B, NFATC2, GK, YBX3, TSC22D2, CDC50B, SIK3, EGR2, ADAMTS4, RND3, CXCL1, NPAS2,
LRRFIP2, LCN2, ZFAND5, OTUD4, HMOX1, IL1RN, EGR4, RRAD, TSC22D1, ITGB8, ALDH1A3, ZHX2, WSB1, RAPGEF2, C11orf96, SPIDR, CREBRF, CPEB2, KBTBD2, SLC34A2, SLC25A25, ZNF331, CLIP4, GCNT3, AHR,
STAT3, RNF217, DICER1, ARL14, EDN1, HBP1, ERAP1, SETX, NEDD9, NHS, PLIN2, NR3C1, STK17B, SYTL4, STK24, MAP1LC3B, AFTPH, RP11-16E23.4, SLFN5, UTY, CAB39, TNFRSF21, LRRFIP1, CHD7, ANXA4,
APOL6, ITSN2, ABI1, CEP95, ALOXE3, RAET1L, NDUFS5P1, CDC14B, GEM, PDLIM4, ITGA2, TCF7L2, SLC2A3, FOSB, CCNYL1, EPAS1, GPRC5A, FAAH2, FGD6, TCIM, ZFP36L2, CD55, MXD1, KCTD9, CLEC2D,
RASGEF1B, MPZL2, HECA, RP11-638I2.10, MAST4, EFNA1, RASAL2, PELI2, EPS8, CRYBG1, SERPINB3, RGPD6, CTNND1, RUFY3, NPR2, PPM1B, ROCK2, NCOA3, ADGRF1, PHF11, TRAF3IP2, ANKRD12, ARHGAP42, MACC1

Transcription factor: NFIL3 (nuclear factor, interleukin 3 regulated)
